Disease: Diabetic embryopathy
Species: Homo sapiens
Database: DisGeNET, all sources
UMLS: C3830518
Class: Disease or Syndrome

Score below 0.1, mostly text-mined (9):
CACNA1C DDIT3 FOXO3 SOD2 TXN PPARGC1A RASA3 ANKRD11 MIR27A
